methylmalonate-semialdehyde dehydrogenase (acylating, NAD+) activity
Candida tropicalis MYA-3404, Gene Ontology annotations

Catalysis of the reaction: 2-methyl-3-oxopropanoate + CoA + NAD+ = propanoyl-CoA + hydrogencarbonate + NADH + H+. Can also use malonate (3-oxopropanoate) as a substrate. The reaction occurs in two steps with the decarboxylation process preceding CoA-binding. Bicarbonate rather than CO2 is released as a final product.

Identifier: GO:0004491
Parent terms: is a oxidoreductase activity, acting on the aldehyde or oxo group of donors, NAD or NADP as acceptor
Aspect: molecular function
Evidence codes: IEA electronic annotation

Genes annotated directly (1):
- ALD6 (Ald6p): enables, IEA
